Organism: Candidozyma auris
Source: Gene Ontology annotations
Aspect: molecular function
Evidence codes: IEA electronic annotation

Genes annotated directly (1):
- CJI97_003535: enables, IEA

GO term: oxidoreductase activity, acting on paired donors, with incorporation or reduction of molecular oxygen, NAD(P)H as one donor, and incorporation of two atoms of oxygen into one donor
Catalysis of an oxidation-reduction (redox) reaction in which hydrogen or electrons are transferred from NADH or NADPH and one other donor, and two atoms of oxygen are incorporated into one donor.
Identifier: GO:0016708
Parent terms: is a oxidoreductase activity, acting on paired donors, with incorporation or reduction of molecular oxygen; is a dioxygenase activity
